# gamma-glutamylcysteine

Organism: Homo sapiens
Source: DSigDB
Evidence: text mining of abstracts

Genes named with it (2):
- HEBP1 (heme binding protein 1): PMID 24187848, 24187848, 22871521, 20088509, 20685357, 21538894
- HMOX1 (heme oxygenase 1): PMID 24187848, 24187848, 22871521, 20088509, 21538894
